Transcription factor: ZNF44 (zinc finger protein 44)
Species: Homo sapiens
Database: ChEA3 tissue library, retina
Content: genes co-expressed with the factor in samples of this tissue

Co-expressed genes (300):
CFAP54, TEX9, ZNF571, ABHD12B, ZNF585B, STK33, CALB1, XKR9, TBC1D32, GBP4, LRTOMT, ATP9B, MTND5P32, WHAMMP2, CD1A, REXO1L1P, ZNF365, SEC14L6, GNRHR2, FAM47E, ANKRD26P1, WDPCP, DNAH3, ORC4, APOL4,
TMEM182, TOGARAM2, VWA3B, SLC9A4, MUC3A, AC079753.4, REL, L2HGDH, NAALADL2, PPIAL4G, RP11-159F24.2, GRIN2B, CACNB4, THUMPD1, OLA1P3, FBXO15, KIF6, ZNF506, CYP46A1, FCRL5, TMEM212, SHC4, LIMS3, NECTIN4-AS1, SPINK1,
GSTO2, MTCO3P13, CYSLTR1, SEL1L2, EPB41L4A, CTC-281F24.3, KCNJ6, HHLA1, ACSM2A, GLRA3, COL28A1, OR4A14P, ASTN2, SPTLC3, MYLK3, RP11-153M7.3, AL138479.3, GABRP, RP11-74M13.4, PTPRC, MAB21L3, RP11-526A4.1, SULT1B1, POTEC, XAF1,
C12orf76, GRAMD4P3, AL356289.1, C4orf36, GYG2P1, LINC02898, KCNJ15, ANKLE1, C16orf54, CCDC122, SCGB3A2, C5AR1, AL023806.1, PLA2G7, CFAP69, ZNF670-ZNF695, HHLA2, ANKRD20A19P, ABCC9, ZNF383, PARP15, ACSM2B, SLFN12L, FTO, DNAAF4,
TCAF2, ZNF480, TDRD12, RP11-1217F2.17, CCDC144A, ALG11, ADAMTS4, GLIPR1L2, PRLHR, SLC35E3, SKINT1L, SHISA9, UTS2B, KPNA5, ZNF519, WFDC11, IQCF3, FAM228B, KLHL6, CYB5R4, WHAMMP3, AC073065.3, TBC1D8B, HTN3, KCNMB1,
ZNF675, GOLGA2P11, CCDC30, TAC4, CFAP92, RP11-307A17.2, AL596220.1, KIR3DX1, OLR1, MYOM3, CCT6B, HELB, MTRFR, FCGR2B, OPHN1, TNFRSF9, KLRD1, CYP2C9, HTN1, ZSCAN30, POTEB, BTNL9, CNR2, SCIN, TMPRSS11BNL,
SCIMP, PCDHA4, MTND6P14, ERICH3, AKR1B15, HERC2P8, RP11-455G16.1, CFAP251, POU2AF1, CORIN, CCDC125, HERC2P5, RPL3L, MYORG, KLHL33, ATP10B, SLC11A1, ACKR2, HNRNPA1P54, AC009299.4, OR7E94P, ASB3, CASP10, FSIP2, C4BPB,
CCDC169, MGAT4C, ATP1A4, RP11-566K19.12, ANKRD20A8P, GPR4, MUC17, MACC1, RP5-1000K24.2, ANKRD36BP2, C10orf53, CAPS2, DYNAP, MROH7, HYKK, ARHGAP15, FRK, TMC2, PPP5D1P, FBXO24, RP11-504P24.3, AP4S1, EPPIN, OR11A1, IFIT2,
ABO, CSMD1, ATP5F1AP10, MORC4, ABCA9, CYP4F11, UGT2B15, MTCO3P31, GABRA4, ADAM29, CHST12, ANXA13, GIMAP1, TPH2, WTIP, ADAM32, AC004980.9, NXNL2, SLC19A3, MDH1B, SPC25, VNN3P, CACNA1A, ZNF493, FGF13,
ZNF562, PNLIPRP1, SFTPB, VWA7, SIGLEC10, TESPA1, KCNE4, SHISAL2A, HYAL4, NFX1, SLC2A5, INO80C, TRPM8, SPATA6L, NME7, CFAP221, ALPK1, ANKRD20A3P, MTND2P13, TIGIT, GALR1, RP11-402K9.1, MX2, RP11-536C10.3, ZC3H11D,
ERVW-1, TPM3P9, PLEKHD1, LST1, EIF4E, ZNF630, AC008072.1, NEGR1, PIK3C2G, CYB5R5, LPAL2, FUT3, KCNJ5, ATAD3C, RHOH, KCNV1, SIGLEC8, MTND5P13, MOSPD2, COG6, CYP2B6, LCLAT1, CPN2, DNAI4, TNIP3,
LILRB4, ITK, EFCAB12, RP11-749H20.3, MS4A2, MTCO3P17, ACADSB, CMSS1, KYNU, SMR3A, GABRB2, ITGAD, SULT2A1, CCDC144BP, TTC34, AL354828.1, SLC35F4, MTO1, NPB, TMEM45A, FAR2P1, GPR82, SSX2, OFCC1, KLF8
